# Wnt receptor catabolic process

Organism: Xenopus tropicalis
Source: Gene Ontology annotations
Aspect: biological process
Evidence codes: IBA biological aspect of ancestor; ISS sequence or structural similarity

The chemical reactions and pathways resulting in the breakdown of a Wnt receptor. Internalized Wnt receptors can be recycled to the plasma membrane or sorted to lysosomes for protein degradation.

Genes annotated directly (2):
- rnf43 (ring finger protein 43): involved in, IBA
- znrf3 (zinc and ring finger 3): acts upstream of or within, ISS | involved in, IBA

Identifier: GO:0038018
Synonyms: negative regulation of Wnt receptor signaling pathway by Wnt receptor degradation; Wnt receptor breakdown; Wnt receptor catabolism
Parent terms: is a receptor catabolic process; part of negative regulation of Wnt signaling pathway
